GO term: negative regulation of tubulin deacetylation
Species: Canis lupus familiaris
Database: Gene Ontology annotations
Description: Any process that stops, prevents or reduces the frequency, rate or extent of tubulin deacetylation.
Identifier: GO:1904428
Synonyms: down regulation of tubulin deacetylation; down-regulation of tubulin deacetylation; downregulation of tubulin deacetylation
Parent terms: is a negative regulation of protein modification process; is a regulation of tubulin deacetylation
Regulates: negatively regulates tubulin deacetylation
Aspect: biological process
Evidence codes: IEA electronic annotation

Genes annotated directly (1):
- FRY (FRY microtubule binding protein): involved in, IEA
